Gene list: KARPAS-422
Species: Homo sapiens
Database: Harmonizome dataset GDSC Cell Line Gene Expression Profiles
Description: Human B cell lymphoma cell line; established from the pleural effusion of a 73-year-old woman with B cell non-Hodgkin lymphoma (intraabdominal, diffuse large cell lymphoma, refractory, terminal) in 1987. (BRENDA Tissue and Enzyme Source Ontology, BTO_0004981)
Set type: cell line
Association: gene-cell line associations by differential expression of gene across cell lines
Measurement: gene expression by microarray

High expression (362):
MAPRE2, PPP2R1B, RGS19, SLC6A16, HTR3A, RUBCN, EHD3, TRAF3, ESR2, CRLF3, PRPSAP2, YY1, SNRNP27, CAMP, FCGR2B, PDGFD, MOB1A, RASSF2, SS18L2, RFC3, STK17B, LSM6, MYRIP, DMAC2L, RMND5A,
MRE11, ANKRD26, TMEM38B, MADCAM1, MYO9A, RNF19B, BPTF, EGLN1, ANKRD49, ALOX5, NSD1, MARCHF1, BCAS4, HECA, FCRL2, EED, PDE6D, FCGR2C, ARHGAP25, NDC1, BCL6, MEGF9, TRANK1, MCUB, MKNK2,
AFF2, KCNMB3, GNGT2, VPREB3, KHDRBS2, RPIA, ATXN7, GCH1, LHPP, CD1C, RAP1GDS1, KDM3A, MARCHF8, RBM38, ZHX2, SLC66A2, FBXO41, MAP3K1, CDV3, VAMP1, LAMTOR5, CREBZF, MAPK10, ZNF701, DLGAP1,
GALNT1, CD37, ZNF589, STAT5B, PLEKHA2, METAP2, RAD17, KCNK12, YEATS2, CCDC28A, NEK9, TDP1, PNOC, CEP57, CCDC69, MYBPH, ELL3, SMAD2, PPID, TCEA2, BANK1, ZNHIT3, PITX1, PAK2, TMEM135,
CYRIB, NFATC1, ZNF318, GMCL1, MEF2A, ZBTB25, PEX3, THOC7, USP25, MFHAS1, CD180, CUL5, PIAS2, RAD51B, CNTRL, LTA, VAMP2, PLCG2, TNNI1, PTPN18, GNB3, ACAP2, LY86, ZMIZ1, VRK3,
TLK2, TBXT, SSTR2, MS4A12, DSG1, RGS13, MAP2K6, USP34, PRKRA, SOS2, NFU1, RALGPS2, POU2AF1, SIK2, POLD4, PTPRT, DVL2, GTF3A, FAIM2, TBC1D9B, BAG4, HLA-DOB, CYB5R4, CCDC90B, MAP4K1,
BFSP2, TOPBP1, RSRC1, CD79B, SMARCB1, GPR18, NPAT, TBCC, RPL39L, TOP1, SYPL1, ADORA2A, YAF2, SLC12A2, ZNF236, TLR1, NR3C1, ITPKB, MACO1, OSBPL3, TNFSF8, PHF3, PLEKHF2, RTCA, OPRL1,
OXSR1, ABCA11P, SLC35F2, PKIG, ACAT1, ENTPD4, DCUN1D1, ARID4A, ZNF652, CHUK, ALDOC, LRRC32, RHOT1, MTUS2, RASSF3, SLC25A36, TMT1A, TBC1D22A, SIAH2, SNTA1, PTPRC, RMDN1, SLC39A8, OSBPL10, TMEM184C,
APC, MTX2, FDX1, DHRS4, RFX7, TNF, THAP11, DCN, TBC1D5, KLHDC2, BRAF, SLA, FGL2, ARFIP1, RASGRP1, KCNMB4, UBE2G1, AMFR, NLGN4X, LYL1, AGBL2, USP2, CLK3, MTMR2, IRF8,
PARM1, ATM, MEF2B, TMEM123, HMGN1, LAMP3, RPL36AL, KCMF1, GTF2E2, ATP9B, SERPINB9, RALGAPA1, FRYL, COMMD8, QRSL1, GCHFR, CTSS, TMEM126B, CCDC88A, TNP2, SYNE1, TRAPPC8, CD27, CD52, TANK,
PPP2R5E, GDPD5, BMX, ZNF141, STAP1, THPO, CDK14, ACYP1, PPP1R2, RFTN1, OFD1, RHOBTB2, TAF4, GRHPR, WDR19, NOL4, RBM6, CSK, DOK3, PDK1, TG, ZNF106, BCL7B, BTG2, IMP4,
NUDT18, GRB2, OGN, PSME1, CSN3, HMBOX1, SETD2, IKZF3, BCKDHB, CCL4, HDAC1, PCBP1, CD3G, ATP6V0A2, DDX41, CD81, ABHD14A, PLEK, DNAI1, MAP4K2, MED28, IFI30, CD79A, FBXO34, STAT5A,
MOAP1, ST6GAL1, HLA-DMA, SGF29, PTPN6, KCNN3, TXNL4A, ZNF8, MAG, ZNF586, BDH1, FAM53B, OR3A1, SPI1, ZBTB1, SPIB, KLF12, CLMN, ME2, AASDHPPT, DOCK2, LRP4, BPNT1, ALOX5AP, HLA-DRB6,
USP6NL, LRRK1, PHF21A, E2F5, CHORDC1, MST1L, LIPT1, BCL7A, RCOR3, DSC1, ACO2, MS4A1, IFT54, CD19, PUDP, EPHB1, ZMYM6, HERC1, ATP1A1, RAB30, BCL11A, HSD17B12, RANGRF, VGLL4, CBFA2T2,
RAPGEF5, CETP, CDC40, LTB, SLC12A8, JAKMIP2, INPP5D, SLC35D1, CYP20A1, CD247, GGCX, PHF11

Low expression (360):
BMP2K, YES1, IQCK, GATA2, GAA, MASP2, GBF1, MACF1, CYP2B7P, COPZ1, NOTCH1, VPS37B, PYCR1, ENTPD1, MTUS1, DIP2C, HBEGF, INPP4A, SPHAR, P3H4, ENC1, APBB2, TSPAN6, RPA4, TOM1,
HERC5, GTF2IRD1, ETV6, PKP4, MAP2K7, LGMN, DENND2B, IL6ST, KRTAP5-8, LY6E, IRX5, GALNT2, NDRG2, MORF4L2, NFIC, KCTD15, CTDSP2, HOXD1, ULK2, PDE4DIP, LAMB4, ARHGEF11, CYP17A1, AVPI1, EI24,
RAB4A, PLA2G2A, ST7, STK38L, F2R, KIF3C, DHRS7B, NCKAP1, MEIS3P1, PRRG1, CCDC9, RXRA, VANGL1, B4GALT5, ZNF623, DLG5, TP53BP2, PECR, CHPT1, NAV2, FNDC3B, NOL6, ARHGAP10, CREB3L2, UST,
PCLO, SORBS3, HTR2A, BMP1, GSE1, SRPK2, LRP5L, LRRC49, PPT2, HOXA9, SERPINB6, PLAUR, NUDT4, LTK, GCA, MREG, DDX1, RIC8B, RND3, ASIC3, NOLC1, KIFC3, SPRY1, CARMIL1, LUZP1,
PDE8A, IGSF3, PTP4A1, KANK2, MYH10, ATP1B1, DSTN, RHOB, YBX3, SERPINB4, SPTBN1, TSPO, ETF1, MID1IP1, ZNF358, TEAD3, XK, NUMA1, HIPK3, BTBD3, PLS3, PTPN1, BMAL1, CHST12, PHLDB1,
NT5DC3, ADM, BEX3, KIAA1654, GYG2, RHBDF1, KLF4, SORT1, ACOT11, MPZL1, BICC1, CASK, MATCAP2, WDFY3, CST3, KDELR3, FGFR1, PON2, CCN3, ACADSB, CRY1, TNFAIP6, BET1L, RIPOR1, JADE3,
RAB11FIP5, GATA6, ZNF74, CTSF, TSPAN9, ACBD4, MCC, ITGB8, DLGAP4, STT3A, CERS6, PLOD2, BMP2, NPR3, CEMIP2, TNFRSF1A, PHKA1, NFE2L3, CDYL, ARL2, CRISPLD2, EPHB2, FSTL1, CUEDC1, SCARB2,
CNKSR1, TRIO, COQ2, MICALL2, RPL26L1, DNAJC1, DCTD, TEAD4, SLC2A4RG, ACAD8, PRR5, DSTYK, FAM117A, SNX9, PRSS23, SYNM, ITGB5, TBC1D8, FNDC8, EPHA5, CYFIP1, CEBPA, PTP4A3, DDAH1, FBXL18,
FHL2, FUS, BOLA1, KRT1, ADAP1, ATP8B2, ARL4D, RBM48, MTMR11, ADCY2, GOLM1, DBNDD1, TBC1D12, PLXNA1, MT3, ANK1, TCN1, THAP10, NCK2, ARID3A, LITAF, TGFBR2, FZD6, MAN1A1, TSKU,
L1CAM, INSM1, DOCK1, BAMBI, CRMP1, ZBTB20, UNC13B, PPRC1, GNA11, LRP5, CD59, EPB41L5, PEPD, STEAP3, MVD, CKAP4, ATP11A, ZCCHC14, SEPTIN8, ADGRA3, CADPS2, RHOBTB1, UTP11, TEX2, IGFBP3,
SCARA3, ACTN1, SELENOW, ARL4A, IGF2R, HPCAL1, SLCO4A1, BTRC, IFRD1, ST3GAL4, ASAP3, PUF60, STARD13, PSPN, KCTD3, PCDHB1, FJX1, PIMREG, PARD3, IKZF2, ATP2B4, PNPLA3, ZFHX2, MAP3K5, ABHD4,
ADGRB3, CAPN2, RAB32, BNIP3, ADORA2B, EPB41L4B, HSPA12A, CXCL6, PTPRF, FBLN1, NCLN, BEX1, ITGAV, PARVA, TCF7L2, CNNM1, AHNAK, VGF, RREB1, KCNAB1, KLF10, PAX1, GALNT10, MYOM1, GBP2,
SLC37A4, MMRN2, EPAS1, PACSIN2, OR10H2, G6PC2, FERMT2, DRC4, ADORA1, H2BC21, CXADR, FLNA, LDLRAP1, IER2, PCSK6, BACE2, ERMAP, POLR1B, PCGF2, NECTIN3, AKR1C1, EGFR, KLF9, PLEKHA4, GLCE,
ZNF217, WLS, SFTPC, AMOTL2, GCKR, TYRO3, RYK, CAP2, ATXN1, MED26, PSMB5, SLC12A7, HRH4, ARCN1, SHTN1, GNAQ, ITGAM, KDM5B, MYBPC3, ZMYND11, NPY4R, SH3BP4, NEFL, LIMS1, TESK2,
CLDN11, AP3B2, PXN, SNX24, XRCC5, N4BP2L2-IT2, SOCS5, OSGIN1, EGFL6, LAPTM4B
